Arsenic Induced Polyneuropathy
Homo sapiens, DisGeNET, curated associations

UMLS: C0751852
Class: Injury or Poisoning

Associated genes (62):
- AQP9 (aquaporin 9): score 0.30; CTD; 1 papers
- CD44 (CD44 molecule (IN blood group)): score 0.30; CTD; 1 papers
- CRP (C-reactive protein): score 0.30; CTD; 1 papers
- ERCC1 (ERCC excision repair 1, endonuclease non-catalytic subunit): score 0.30; CTD; 1 papers
- ERCC3 (ERCC excision repair 3, TFIIH core complex helicase subunit): score 0.30; CTD; 1 papers
- ERCC4 (ERCC excision repair 4, endonuclease catalytic subunit): score 0.30; CTD; 1 papers
- GOLGA4 (golgin A4): score 0.30; CTD; 1 papers
- CXCL2 (C-X-C motif chemokine ligand 2): score 0.30; CTD; 1 papers
- CXCL3 (C-X-C motif chemokine ligand 3): score 0.30; CTD; 1 papers
- HSPA1B (heat shock protein family A (Hsp70) member 1B): score 0.30; CTD; 1 papers
- ID2 (inhibitor of DNA binding 2): score 0.30; CTD; 1 papers
- IL1A (interleukin 1 alpha): score 0.30; CTD; 1 papers
- IL1B (interleukin 1 beta): score 0.30; CTD; 1 papers
- IL1RN (interleukin 1 receptor antagonist): score 0.30; CTD; 1 papers
- INPP5A (inositol polyphosphate-5-phosphatase A): score 0.30; CTD; 1 papers
- KCNJ2 (potassium inwardly rectifying channel subfamily J member 2): score 0.30; CTD; 1 papers
- KRT10 (keratin 10): score 0.30; CTD; 1 papers
- MT1A (metallothionein 1A): score 0.30; CTD; 1 papers
- MTHFR (methylenetetrahydrofolate reductase): score 0.30; CTD; 1 papers
- GADD45B (growth arrest and DNA damage inducible beta): score 0.30; CTD; 1 papers
- NDUFB8 (NADH:ubiquinone oxidoreductase subunit B8): score 0.30; CTD; 1 papers
- PNP (purine nucleoside phosphorylase): score 0.30; CTD; 1 papers
- NR4A2 (nuclear receptor subfamily 4 group A member 2): score 0.30; CTD; 1 papers
- PDE4B (phosphodiesterase 4B): score 0.30; CTD; 1 papers
- PFKFB3 (6-phosphofructo-2-kinase/fructose-2,6-biphosphatase 3): score 0.30; CTD; 1 papers
- PTX3 (pentraxin 3): score 0.30; CTD; 1 papers
- RFX3 (regulatory factor X3): score 0.30; CTD; 1 papers
- RGS1 (regulator of G protein signaling 1): score 0.30; CTD; 1 papers
- ATXN7 (ataxin 7): score 0.30; CTD; 1 papers
- CCL4 (C-C motif chemokine ligand 4): score 0.30; CTD; 1 papers
- CCL20 (C-C motif chemokine ligand 20): score 0.30; CTD; 1 papers
- SFPQ (splicing factor proline and glutamine rich): score 0.30; CTD; 1 papers
- SKIL (SKI like proto-oncogene): score 0.30; CTD; 1 papers
- SOD2 (superoxide dismutase 2): score 0.30; CTD; 1 papers
- SRP68 (signal recognition particle 68): score 0.30; CTD; 1 papers
- SSBP1 (single stranded DNA binding protein 1): score 0.30; CTD; 1 papers
- TRAPPC10 (trafficking protein particle complex subunit 10): score 0.30; CTD; 1 papers
- TNF (tumor necrosis factor): score 0.30; CTD; 1 papers
- TNFAIP6 (TNF alpha induced protein 6): score 0.30; CTD; 1 papers
- TP53 (tumor protein p53): score 0.30; CTD; 2 papers
- UBE2E1 (ubiquitin conjugating enzyme E2 E1): score 0.30; CTD; 1 papers
- PIAS1 (protein inhibitor of activated STAT 1): score 0.30; CTD; 1 papers
- USO1 (USO1 vesicle transport factor): score 0.30; CTD; 1 papers
- IER3 (immediate early response 3): score 0.30; CTD; 1 papers
- USP13 (ubiquitin specific peptidase 13): score 0.30; CTD; 1 papers
- CCRL2 (C-C motif chemokine receptor like 2): score 0.30; CTD; 1 papers
- CD83 (CD83 molecule): score 0.30; CTD; 1 papers
- MINPP1 (multiple inositol-polyphosphate phosphatase 1): score 0.30; CTD; 1 papers
- AKAP9 (A-kinase anchoring protein 9): score 0.30; CTD; 1 papers
- ZNF267 (zinc finger protein 267): score 0.30; CTD; 1 papers
- N4BP2L2 (NEDD4 binding protein 2 like 2): score 0.30; CTD; 1 papers
- RUFY3 (RUN and FYVE domain containing 3): score 0.30; CTD; 1 papers
- TNIK (TRAF2 and NCK interacting kinase): score 0.30; CTD; 1 papers
- TRA2A (transformer 2 alpha homolog): score 0.30; CTD; 1 papers
- SOX18 (SRY-box transcription factor 18): score 0.30; CTD; 1 papers
- ZFAND6 (zinc finger AN1-type containing 6): score 0.30; CTD; 1 papers
- ZNF331 (zinc finger protein 331): score 0.30; CTD; 1 papers
- PELI1 (pellino E3 ubiquitin protein ligase 1): score 0.30; CTD; 1 papers
- AS3MT (arsenite methyltransferase): score 0.30; CTD; 2 papers
- TAF1D (TATA-box binding protein associated factor, RNA polymerase I subunit D): score 0.30; CTD; 1 papers
- MIR145 (microRNA 145): score 0.30; CTD; 1 papers
- CCL3L3 (C-C motif chemokine ligand 3 like 3): score 0.30; CTD; 1 papers
